Relations of Homo sapiens POLD1 in curated interaction databases, through Pathway Commons

POLD1 interacts with ABL1 (IntAct) [PMID 17474147]; ADAMTSL4 (IntAct/BioGRID) [PMID 32296183]; ADARB1 (BioGRID) [PMID 32433965]; ANKRD39 (BioGRID) [PMID 33961781]; AP3B1 (IntAct/BioGRID) [PMID 27173435]; APEX1 (BioGRID) [PMID 28986522]; AR (BioGRID) [PMID 32814769]; ARF6 (IntAct) [PMID 17353931]; ARHGAP25 (BioGRID) [PMID 26186194]; ARIH1 (BioGRID) [PMID 27565346]; ATG16L1 (BioGRID) [PMID 30196744]; ATG7 (BioGRID) [PMID 33961781]; ATP1A1 (BioGRID) [PMID 27684187]; ATP2A2 (BioGRID) [PMID 27684187]; ATR (BioGRID) [PMID 10608806]; ATRX (IntAct/BioGRID) [PMID 27173435]; BAG2 (BioGRID) [PMID 33961781]; BAP1 (BioGRID) [PMID 35446349]; BIRC3 (BioGRID) [PMID 30948266]; BMI1 (IntAct) [PMID 34316702]; BRCA1 (IntAct/BioGRID) [PMID 29656893]; BRD1 (BioGRID) [PMID 31753913]; BRD4 (BioGRID) [PMID 32416067]; CAD (BioGRID) [PMID 27684187]; CAPZB (BioGRID) [PMID 35271311].
POLD1 interacts with CAT (IntAct/BioGRID) [PMID 29568061]; CCNA2 (BioGRID) [PMID 35831314]; CCNB1 (BioGRID) [PMID 35831314]; CCND3 (BioGRID) [PMID 9545286]; CCNE1 (BioGRID) [PMID 9545286]; CCNF (BioGRID) [PMID 36114006]; CCT3 (BioGRID) [PMID 27684187]; CCT4 (BioGRID) [PMID 27684187]; CCT5 (BioGRID) [PMID 27684187]; CCT8 (BioGRID) [PMID 27684187]; CD247 (IntAct) [PMID 24502978]; CD6 (BioGRID) [PMID 33961781]; CDC45 (IntAct) [PMID 23910567]; CDC5L (IntAct/BioGRID) [PMID 20467437]; CDK1 (BioGRID) [PMID 35831314]; CDK2 (BioGRID/HPRD) [PMID 9545286, 35831314]; CDK4 (BioGRID) [PMID 9545286]; CEP126 (IntAct/BioGRID/HPRD) [PMID 16169070]; CEP192 (IntAct/BioGRID) [PMID 26496610]; CFTR (IntAct) [PMID 36012204]; CHAF1A (HPRD) [PMID 15805117]; CHGB (IntAct/BioGRID/HPRD) [PMID 16169070]; CIAO1 (IntAct/BioGRID) [PMID 23891004, 28178521, 37689310]; CIAO2A (BioGRID) [PMID 33961781]; CIAO2B (IntAct/BioGRID) [PMID 23891004, 28178521].
POLD1 interacts with CIB2 (BioGRID) [PMID 33961781]; CIC (BioGRID) [PMID 29844126]; CLEC16A (BioGRID) [PMID 36538041]; CNOT2 (IntAct/BioGRID) [PMID 26496610]; COP1 (BioGRID) [PMID 37689310]; COPS5 (BioGRID) [PMID 21145461, 31950832]; COPS6 (BioGRID) [PMID 21145461]; CRTC3 (IntAct/BioGRID) [PMID 26496610]; CRYBB3 (BioGRID) [PMID 33961781]; CTBP2 (BioGRID) [PMID 30585266]; CUL1 (BioGRID) [PMID 21145461]; CUL3 (IntAct/BioGRID) [PMID 21145461, 35563538]; CUL4B (BioGRID) [PMID 30945288]; CYSRT1 (IntAct) [PMID 32296183]; D2HGDH (BioGRID) [PMID 33961781]; DCAF12 (BioGRID) [PMID 37689310]; DDA1 (BioGRID) [PMID 37689310]; DDX20 (IntAct/BioGRID) [PMID 27173435]; DDX5 (BioGRID) [PMID 27684187]; DHX9 (BioGRID) [PMID 15995249]; DNAI2 (BioGRID) [PMID 33961781]; DNAJA2 (BioGRID) [PMID 27684187]; DNAJC7 (BioGRID) [PMID 33957083]; DVL2 (BioGRID) [PMID 36398662]; E2F1 (BIND) [PMID 12808131].
POLD1 interacts with EAF1 (IntAct/BioGRID) [PMID 27173435]; EEF1AKMT3 (BioGRID) [PMID 33961781]; EFTUD2 (BioGRID) [PMID 28515276]; EGLN3 (BioGRID) [PMID 26972000]; EIF2AK1 (IntAct/BioGRID) [PMID 27173435]; ERCC6 (BioGRID) [PMID 20541997]; ERCC8 (BioGRID) [PMID 37689310]; ESR1 (IntAct/BioGRID) [PMID 31527615]; ESR2 (BioGRID) [PMID 29509190]; FARSA (BioGRID) [PMID 27684187]; FBXW5 (BioGRID) [PMID 33961781]; FKBP5 (BioGRID) [PMID 35271311]; FYN (IntAct) [PMID 17474147]; GABARAPL2 (IntAct) [PMID 17353931]; GAR1 (IntAct/BioGRID) [PMID 26496610]; GFOD1 (BioGRID) [PMID 26186194]; GINS4 (BioGRID) [PMID 21705323]; GLRX3 (BioGRID) [PMID 33961781]; GRAMD4 (BioGRID) [PMID 34841685]; GRB2 (IntAct) [PMID 17474147]; GSTK1 (IntAct) [PMID 17353931]; H2BC10 (BioGRID) [PMID 34079125]; H2BC4 (BioGRID) [PMID 34079125]; H2BC6 (BioGRID) [PMID 34079125]; H2BC7 (BioGRID) [PMID 34079125].
POLD1 interacts with H2BC8 (BioGRID) [PMID 34079125]; HES6 (BioGRID) [PMID 33961781]; HSCB (IntAct/BioGRID) [PMID 28380382]; HSPA8 (BioGRID) [PMID 27684187]; HSPB1 (BioGRID) [PMID 27684187]; HSPB8 (BioGRID) [PMID 33961781]; HSPH1 (BioGRID) [PMID 27684187]; INF2 (BioGRID) [PMID 33961781]; IRF7 (IntAct) [PMID 30833792]; KDM4A (IntAct) [PMID 23871696]; KLHL12 (IntAct) [PMID 32296183]; KLHL34 (BioGRID) [PMID 33961781]; LASP1 (IntAct/BioGRID) [PMID 32296183]; LIG1 (BioGRID) [PMID 35831314]; LRRC61 (BioGRID) [PMID 33957083]; LRRK2 (IntAct) [PMID 24725412, 31046837]; MAGEA6 (IntAct) [PMID 17353931]; MAPK6 (IntAct/BioGRID) [PMID 26972000]; MAPK8IP2 (BioGRID) [PMID 33961781]; MATR3 (BioGRID) [PMID 29884807]; MCM3 (BioGRID) [PMID 22939629]; MCM7 (BioGRID) [PMID 27684187]; MCPH1 (BioGRID) [PMID 29150431]; MDC1 (IntAct/BioGRID) [PMID 29656893]; METTL3 (IntAct/BioGRID) [PMID 29507755].
POLD1 interacts with MFAP1 (IntAct/BioGRID) [PMID 27173435]; MGMT (BioGRID) [PMID 16226712]; MMS19 (IntAct/BioGRID) [PMID 22678361, 22678362, 28178521]; MTMR4 (BioGRID) [PMID 28675297]; MYC (IntAct/BioGRID) [PMID 17314511, 29467282, 36424410]; MYH7 (IntAct/BioGRID) [PMID 26496610]; NAF1 (IntAct/BioGRID) [PMID 27173435]; NCAPG (BioGRID) [PMID 16543152]; NOLC1 (IntAct/BioGRID) [PMID 27173435]; NPAS1 (BioGRID) [PMID 33961781]; NR2C2 (BioGRID) [PMID 30463901]; NTRK1 (BioGRID) [PMID 25921289]; NUDC (BioGRID) [PMID 27684187]; NUP43 (BioGRID) [PMID 37689310]; OBSL1 (BioGRID) [PMID 31343991]; PAGE4 (BioGRID) [PMID 32698014]; PARP1 (BioGRID) [PMID 35831314]; PCBP1 (BioGRID) [PMID 27684187]; PCNA (BIND/IntAct/BioGRID/HPRD) [PMID 9563011, 11328591, 12171929, 12403614, 14988403, 15805117 and 5 more]; PGAM5 (BioGRID) [PMID 27684187]; PHB1 (BioGRID) [PMID 27025967]; PIDD1 (BioGRID) [PMID 21415862]; PLEKHA4 (BioGRID) [PMID 31091453]; PLEKHG7 (BioGRID) [PMID 33961781]; POLA1 (BioGRID/HPRD) [PMID 9563011, 35831314].
POLD1 interacts with POLA2 (BioGRID) [PMID 35831314]; POLD2 (IntAct/BioGRID/HPRD) [PMID 9286699, 12403614, 16510448, 26344197, 26496610, 27684187 and 4 more]; POLD3 (IntAct/BioGRID/HPRD) [PMID 10852724, 11328591, 12403614, 16510448, 26496610, 27684187 and 3 more]; POLD4 (IntAct/BioGRID) [PMID 12403614, 16510448, 26496610, 31449058, 33961781]; POLE (BioGRID) [PMID 35831314]; POLE3 (BioGRID) [PMID 35831314]; POLK (BioGRID) [PMID 20227374]; PPARD (BioGRID) [PMID 33961781]; PPP2CA (BioGRID) [PMID 27684187]; PPP2R5C (BioGRID) [PMID 26344197]; PRIM1 (BioGRID) [PMID 35831314]; PRIM2 (BioGRID/HPRD) [PMID 9563011, 35831314]; PRKCB (IntAct/BioGRID) [PMID 31980649]; PRKCZ (IntAct/BioGRID) [PMID 31980649]; PRKDC (BioGRID) [PMID 27684187]; PRKN (BioGRID) [PMID 35256949, 35509820]; PRPS2 (BioGRID) [PMID 33961781]; PSG11 (BioGRID) [PMID 33961781]; PTP4A3 (IntAct/BioGRID) [PMID 17353931]; PURB (BioGRID) [PMID 22939629]; RAD51 (BioGRID) [PMID 28757209]; RAF1 (IntAct/BioGRID) [PMID 31980649]; RB1 (BioGRID) [PMID 11114723]; RBM14 (IntAct/BioGRID) [PMID 27173435]; RFC1 (BioGRID/HPRD) [PMID 9563011, 35831314].
POLD1 interacts with RFXANK (BioGRID) [PMID 33961781]; RIOK1 (BioGRID) [PMID 21081503]; RNF126 (BioGRID) [PMID 26508657]; RNF2 (BioGRID) [PMID 24457600]; RNH1 (BioGRID) [PMID 27684187]; RPA1 (BioGRID) [PMID 22939629, 35831314]; RPA2 (BioGRID) [PMID 22939629, 35831314]; RPA3 (BioGRID) [PMID 22939629, 35831314]; RPN1 (BioGRID) [PMID 27684187]; RTCB (BioGRID) [PMID 27684187]; RUVBL2 (BioGRID) [PMID 27684187]; S100B (BioGRID) [PMID 33961781]; SF3B3 (BioGRID) [PMID 33961781]; SFN (BioGRID) [PMID 27684187]; SLC31A1 (BioGRID) [PMID 33961781]; SNRNP40 (BioGRID) [PMID 37689310]; SNW1 (IntAct/BioGRID) [PMID 20467437]; SPRTN (BioGRID) [PMID 23254330, 27871366]; SRC (IntAct) [PMID 17474147]; STAU1 (BioGRID) [PMID 30948266]; STIP1 (BioGRID) [PMID 33239621]; STK25 (HPRD) [PMID 15670210]; SUMO2 (BioGRID) [PMID 32786267]; TBC1D2 (BioGRID) [PMID 22863883]; TBC1D4 (BioGRID) [PMID 22863883].
POLD1 interacts with TCP1 (BioGRID) [PMID 27684187]; TERF2 (BioGRID) [PMID 20811636]; TERF2IP (IntAct/BioGRID) [PMID 21044950, 34079125]; TIPARP (BioGRID) [PMID 35439318]; TOP1 (BioGRID) [PMID 35831314]; TP53 (BioGRID) [PMID 32807901]; TREX2 (HPRD) [PMID 12806015]; TRIM28 (BioGRID) [PMID 29955894]; TRIM55 (BioGRID) [PMID 31391242]; TRIM67 (BioGRID) [PMID 36215168]; TRIP10 (BioGRID) [PMID 22863883]; TSEN2 (BioGRID) [PMID 22863883]; TUBB (BioGRID) [PMID 33961781]; UBR5 (BioGRID) [PMID 31586398]; UBXN6 (BioGRID) [PMID 33961781]; UFL1 (BioGRID) [PMID 32807901]; UNC93B1 (IntAct/BioGRID) [PMID 30833792]; UPF1 (BioGRID) [PMID 16488880]; UPF2 (BioGRID) [PMID 16488880]; USP43 (IntAct/BioGRID) [PMID 26496610]; WASF2 (BioGRID) [PMID 22863883]; WDR44 (BioGRID) [PMID 22863883]; WRNIP1 (IntAct/BioGRID) [PMID 15670210, 35110507]; XPO1 (BioGRID) [PMID 26673895]; XRCC1 (BioGRID) [PMID 20227374].
POLD1 interacts with XRCC5 (HPRD) [PMID 12393188]; YOD1 (IntAct/BioGRID) [PMID 26496610]; YPEL3 (BioGRID) [PMID 32296183]; YWHAB (BioGRID) [PMID 27684187]; ZNF746 (BioGRID) [PMID 25315684]; ZRANB1 (BioGRID) [PMID 33853758, 35944360].
POLD1 is affected by tetra-mu3-sulfido-tetrairon (IntAct) [PMID 14681455, 20334433, 31449058].
POLD1 is in a complex with CCNA2 (CORUM) [PMID 12006500]; CCNB1 (CORUM) [PMID 12006500]; CDK1 (CORUM) [PMID 12006500]; CDK2 (CORUM) [PMID 12006500]; LIG1 (CORUM) [PMID 9563011, 12006500]; PARP1 (CORUM) [PMID 12006500]; PCNA (CORUM) [PMID 9114436, 9279361, 9563011, 11328591, 11968016]; POLA1 (CORUM) [PMID 9114436, 9279361, 9563011, 11968016, 12006500]; POLA2 (CORUM) [PMID 9114436, 9279361, 9563011, 11968016]; POLD2 (IntAct/CORUM) [PMID 9114436, 9279361, 9563011, 11328591, 11968016, 14681455 and 2 more]; POLD3 (IntAct/CORUM) [PMID 9114436, 9279361, 9563011, 11328591, 11968016, 14681455 and 2 more]; POLD4 (IntAct/CORUM) [PMID 9114436, 9279361, 9563011, 11328591, 11968016, 14681455 and 2 more]; POLE (CORUM) [PMID 9114436, 9563011, 11968016, 12006500]; POLE2 (CORUM) [PMID 9114436, 9563011, 11968016]; POLE3 (CORUM) [PMID 9114436, 9563011, 11968016]; POLE4 (CORUM) [PMID 9114436, 9563011, 11968016]; PRIM1 (CORUM) [PMID 9114436, 9279361, 9563011, 11968016]; PRIM2 (CORUM) [PMID 9114436, 9279361, 9563011, 11968016]; RFC1 (CORUM) [PMID 9114436, 9279361, 9563011, 11968016, 12006500]; RFC2 (CORUM) [PMID 12006500]; RPA1 (CORUM) [PMID 9114436, 9279361, 11968016, 12006500]; RPA2 (CORUM) [PMID 12006500]; RPA3 (CORUM) [PMID 12006500]; TOP1 (CORUM) [PMID 9114436, 9279361, 11968016, 12006500]; TOP2A (CORUM) [PMID 9114436, 9279361, 11968016].